Organism: Homo sapiens
Source: GenCC gene-disease validity submissions

Genes (1):
- FARS2 (phenylalanyl-tRNA synthetase 2, mitochondrial): limited (autosomal recessive, Ambry Genetics); strong (autosomal recessive, Labcorp Genetics (formerly Invitae)) PMID:26553276 PMID:29126765; supportive (autosomal recessive, Orphanet) PMID:26553276

Disease: hereditary spastic paraplegia 77
Identifier: MONDO:0014882
